Organism: Homo sapiens
Source: Harmonizome dataset HPA Tissue Protein Expression Profiles (part 2 of 2)
Set type: tissue
Association: protein-tissue associations by differential expression of protein across tissues
Measurement: protein expression by immunohistochemistry

High expression, continued:
EFCAB12, WNK4, IFNGR1, B4GALNT3, MS4A4E, ACSF2, AMD1, TENM3, SLC29A2, SYT11, SPNS1, PLXDC2, PRSS33, RNF207, PSKH1, ZC3H13, PALMD, CCNI, AREG, ZC3H15, PRDM12, NFU1, RNF6, MICALL1, LCLAT1,
E2F1, USP48, NUDT13, PRR13, FMC1-LUC7L2, TSR1, SETD1B, EXOC7, NUDT12, TELO2, PRKCSH, TEKT1, LOC100129603, STK26, MRI1, MARCHF3, RAB2A, CFAP206, LRFN2, RCC1, ZNF777, NDST4, CDKN1A, PLEK2, LGI1,
ZNF550, BUB3, RMND1, TSPEAR, ZNF197, VKORC1L1, ACSM3, PODNL1, POMP, PRAME, TENT5D, BAZ2A, KLHL8, ATP8B3, RNF215, IFT122, INPPL1, PGBD2, SRD5A3, EIF4H, FUOM, SYNE1, SNX21, RELL1, PGCKA1,
CEP350, JADE3, LSMEM1, TBK1, PRXL2B, CFAP65, ABLIM2, EIF4G1, PFDN5, BBS1, STIMATE-MUSTN1, STIMATE, NFS1, ZBTB22, PKMYT1, HECW1, COA1, GEMIN5, COLGALT1, ARHGAP6, GHDC, GRHL2, FEM1C, AMZ2, FAM86B2,
FAM86B1, EEF2KMT, MIR4640, ZCCHC2, NAA80, MOCOS, SIM2, ZNF365, DCAF12L2, ZNF790, ARK2C, CELF4, SMYD5, SHMT1, DDHD1, AKAP10, NEDD4, DNAJC17, RGS16, CAPN2, KCNQ3, LOC100509620, GALNT12, ARFRP1, FNDC9,
CNOT6L, RNASEL, ESYT2, ZNF507, POFUT4, COL6A5, TMEM71, GARIN1B, LNPEP, REPS1, ZNF420, TP53AIP1, NDUFAF2, SEPTIN9, CMPK1, FOXP4, KYAT3, APOBEC3C, EDNRB, GJD2, MGAT3, GNPNAT1, NLRP9, GABRP, FAM120AOS,
POLR3K, CLPP, FCRL5, FBXL8, STX12, TTC12, SLC52A1, TMEM150A, KRTCAP3, POLD3, AP2B1, MIEN1, PRR15L, ZNF266, GZMA, GCHFR, LDLRAD1, PLEKHA6, TIFA, PRDM14, ECH1, ATOSA, CCDC150, RSPO1, FKBP6,
FHOD3, SHROOM1, TEKT4, PLLP, NOP58, TNFAIP8, CAPRIN2, MAP10, SYT14, SIL1, PAG1, MYCBP2, FANCD2, INSRR, CARD11, CKAP2L, CCNB2, RNF26, PLCD4, GOLIM4, EIF2B4, ZNF786, TSPYL4, KRTAP8-1, CCAR2,
BUD23, LARP1, PPP1R1B, CASP10, GJB2, RAB14, RRP36, MTHFSD, MON1B, RAD54L, IFNLR1, HAUS3, KLHL42, TBX18, GAS1, ZCWPW2, ANKS1A, PTAR1, RPL10A, GLRX5, ITGBL1, APAF1, MAPK1IP1L, HSD3B7, C15orf32,
PLGRKT, RBM11, PEX26, DEFB108B, DPM1, RNF150, FN3KRP, PHLDB3, MRPL47, CXXC5, TM2D3, SRSF9, NKD2, TMEM209, MUS81, ZFP30, TEKT2, CCDC92, COA6, HIRIP3, TMC7, CRTAP, PHRF1, RPL41, MTRES1,
FAM216A, JPH3, ZNF583, RPL35, PPM1E, ARHGAP29, SLAIN2, PGAM1, PGAM4, PDLIM1, IZUMO3, EPS8L1, PTPRN2, PJA1, KDM6A, TMCO6, CTSB, HPS6, MAN2B1, H2AP, WRAP73, ABCC11, GRB10, NOA1, SLC25A3,
DEPDC1, GULP1, AGAP4, AGAP9, AGAP11, CPE, TADA1, LARGE1, UQCRH, DEFB131A, MVK, DCHS1, MPHOSPH8, GSDMA, TLCD4, HRNR, CYGB, CA2, ADAMTS12, PCP4, MIER1, CTSA, FGD1, SFMBT1, TMEM64,
TRIM22, LMCD1, TTC39B, THAP10, NSUN2, ALG13, NCEH1, LRRN2, FXYD6, SDHA, DGKQ, IL4R, ZNF827, IARS2, KCNJ13, ARPC1A, CACYBP, MRPL10, TFG, FOXQ1, A1CF, NUDT14, ZNF12, NEURL1B, HRH1,
CCP110, SFT2D2, ATG4A, CCL1, PLEKHA4, CUL1, ABCC1, PET117, IGSF11, C9orf78, PCCB, GJB5, NUDCD1, TSEN2, RABGGTA, SMARCA5, RNF113A, BTBD8, NDUFA8, MTMR14, LOC399716, POLH, SFSWAP, CNIH1, BSCL2,
TRAPPC12, DOK7, B4GALT4, CAPN5, DNASE2, SMPD4, SRM, RACGAP1, BPNT2, MVB12B, NMT1, RPL21, DPF2, AP4S1, SDHB, TRAM2, MNMIP1, CHSY3, TMEM86A, ALKBH4, PDZRN4, CDH3, ACAD9, SERAC1, ASNS,
CYTIP, CEP95, MYLK4, POGK, TFDP1, PRSS40A, ZNF445, EIF6, DGKE, DDX53, CKAP5, DBX1, TAF4, PPP1R36, DTNBP1, WDTC1, EIF4EBP2, NCBP1, TYW3, SH2D3A, EMP2, DNAJC24, MAG, WDR3, DNAH8,
KIF11, LINC01561, TMEM184B, NANOS1, SYK, MTFR1L, RPS2, CTDP1, GJB1, CDON, CIB2, INTS6, NDUFAF3, PLAAT5, ANXA2R, CADPS, GPSM2, C6orf15, LMO7, THAP9, RASA3, NDUFV2, SLC15A3, TNFSF4, ZNF7,
CDC25C, LZIC, SMLR1, ABHD16B, C6orf120, GALNT5, PPAT, EZH2, ESPNL, UBOX5, EIF2AK2, TMEM202, PRSS35, TPSG1, DOCK6, NPIPB11, ZNF454, SLC39A14, PHF19, FAM149B1, IL22RA2, ENAH, FHIP1B, ZBTB7A, SRPK1,
DFFA, TMEM196, GREM2, PGAP3, SLC8B1, TMEM151B, PLCXD2, ZBTB45, CLVS1, AGPAT2, KRTAP23-1, PDAP1, SUPT4H1, ATP11AUN, SLIRP, TNPO2, UGGT1, ZBTB7B, RHBDD1, FREM2, RPF1, NTRK3, RINL, STAC2, RBPJL,
PRKAB1, DRC4, IFFO2, GPR88, DAAM1, CCDC28B, PSMD6, LINC02907, REG4, LRBA, MRPL49, CDC50B, CA1, ZNF816, DSE, FNDC4, ERC1, CCT6A, ESD, CEP170B, TCEANC2, AQP8, IDH3A, MYO18A, RNF217,
CTSV, HSPA2, SKOR2, ECSIT, SSC4D, ARHGEF11, NAMPT, SFRP5, ETF1, IRGQ, NOMO2, PNLDC1, KRT31, LMF2, TCEAL8, OLR1, GTF2IRD1, WDR33, ARAP2, ANKRD22, PIGH, OSBP2, DHFR2, KCNH3, ZBTB49,
DYNC1I1, PRODH, HSD17B6, ODF1, PIK3CA, YPEL4, ZNF510, ANKRD23, ZNF200, ELP5, PGGT1B, PLK1, KHDRBS2, WDR7, CLASRP, HRAS, FGF9, VWA2, DTNB, ZNF318, TRNAU1AP, LGSN, TMEM141, LRRC2, HMX2,
MRPL54, LOC102723788, MED1, KCNH7, GPR156, GINS3, FEM1A, TRABD2A, TRABD2B, BAK1, NOMO3, SPINK6, IPPK, CAPN8, MKS1, RUVBL1, CNOT12, MATCAP1, P3H2, EDEM2, LOC101929618, RNF44, PCBD2, BTBD1, LAMA1,
EPCAM, JAML, C11orf96, SMAGP, PTPRT, RBFOX1, ARAP3, PXMP4, SORCS1, ANKRD34B, AHSA2P, GATD3, TRAF3IP3, IL7, NPIPB3, NPIPB4, CD274, USP54, PTH1R, CBX2, CDV3, WDR75, PIGR, LAD1, NTPCR,
ACKR5, MSANTD2, CANT1, MEIS3, MCRIP1, C1QL2, LIF, NEMP1, MRPS31, CASS4, DERL3, DNAJC13, CRBN, ANKHD1-EIF4EBP3, ANKHD1, DCLK1, STARD5, MYSM1, TCIM, FHIP2B, EDC4, DOK1, ICA1L, YPEL1, YPEL3,
YPEL2, FAM153A, FAM153B, RNF141, FBXO44, PADI3, OXLD1, NHSL3, ASIC3, AMN, B4GALT2, SYTL2, REV3L, TCEA1, HEXD, MTHFD1, CCDC47, RAB41, ATP5MC2, THAP2, KLC4, ARL10, FES, SPIN4, RC3H2,
SDHAF4, NHLRC3, ATP1A1, EPHA1, GLT6D1, UBR7, BDH1, MCMBP, TUBA1B, TESK2, LOC102724054, IQCF5, RPL12, STAMBP, AGR2, ADTRP, UBXN6, TRMT11, KCNA5, GIGYF1, DUOX1, CCNT1, FAM3D, RBM39, PORCN,
RPL4, TXN, FAM221A, METTL27, RGS4, SPATA20, LDHD, HOXC5, NEDD4L, CAAP1, PCBP1, C16orf54, CDC27, KRT24, SIAE, C19orf25, NKPD1, KLHL17, SLC26A10P, TRMT10A, SRR, LRRC34, MPP3, TEAD4, HOMEZ,
OR5T1, EDC3, TMEM176B, SFTA3, DMRTC2, ZNF526, ZFP14, NDUFA2, MAPK9, PAK2, SLC5A12, ZNF341, STIM2, PDK2, SLC9A1, SNF8, PPP2R5B, IGF1R, ABHD14A, ARHGEF28, REEP4, LY6S-AS1, HOXA11, ZNF627, ALG1,
CCDC126, EPS15L1, GDF6, ATP5F1B, ZNF649, CSTF1, ENHO, GPR18, KLHL18, BABAM2, ITPRID2, DRG2, MMAA, SETD9, IDH3G, SMAD9, PPP1CA, CBX6, RNF111, EDEM1, COMMD10, CD47, IRX1, PIWIL3, FAM135B,
ZFYVE19, ISG20L2, PRY, PRY2, ARL15, ADAT2, MT-ND1, PHLDB1, NPIPA5, NPIPA7, NPIPA1, NPIPA3, C14orf180, LIPE, SLC2A6, ZNF345, LOC102723826, SUB1, SORBS3, SLC8A3, MFNG, TMEM125, FRMD1, SLC9B2, RAB44,
COX11, SLK, CYP7B1, ZNF84, LINC01555, ZNF157, FIP1L1, BPIFB6, CDK6, UBAC2, ALK, SLC13A1, TNIP3, ABCB8, GPATCH1, BARD1, STXBP5, GPR132, UNC5CL, ADRM1, PTPRK, TADA2B, AANAT, COQ7, MIR3620,
GREB1, GPC6, EFNB2, RNF20, AJAP1, PES1, PPA1, THNSL2, TPRN, ANGPT1, NT5M, VMA22, POP7, PRPF6, MT-ND3, RNF149, RBM23, PLEKHG4B, CAMK1D, WDR54, YIF1B, BMP3, BLTP1, LGI4, AMPD2,
ZC3H11D, GK5, KCTD7, ERP29, LAMP5, ZPR1, XAGE3, SS18L1, GEMIN2, SERP2, SERP1, DHX36, ERAP2, UBE2M, FKBP3, TTK, S100A16, EREG, GRM5, OVCH1, LOC102723386, EXOC3L2, SRCAP, SLC25A33, CIMAP1D,
DACT1, GPNMB, CCDC68, MIR9-1HG, ZXDB, ZXDA, PLEKHD1, TBX19, ATP2A2, OR4X2, TSNAX, PRPH, GPR50, SLC39A8, NR3C2, AGK, SLC39A3, PRADC1, TRPV1, SHPK, ZBED8L, ZBED11, PTGR2, REXO2, UQCC3,
POM121L2, SULT2A1, NRG2, RSL24D1, SON, PDCL2, SYAP1, FHL2, PDZD4, MRPL23, ITSN2, TSSK3, MRPL50, SLC16A9, SCN2B, OR10Q1, TRIM58, EXTL2, CGN, ASIC2, KCND2, TENM1, SIRT4, LCORL, PTK7,
EIF2B3, C6orf47, GLRX2, RPS15, ZNF662, COG7, IFNAR1, MOGAT1, WHAMM, OR4C16, SLC24A3, CDH23, CDRT4, NUBPL, SPATS2L, PAX4, PECR, RELA, TFRC, TMEM163, RSF1, MYO5C, CECR2, AGPS, SCG3,
DNAJC11, HSBP1L1, USH1G, SPINK1, TSPYL5, HPGD, RDH13, PON2, PRKCD, HGS, RAB26, SH3BP1, SERPINB6, COBLL1, MRPL53, NRDE2, MYOM3, SETDB1, TIMP3, DRAM2, TMEM74, FAP, CLIP3, SLC9A9, TSEN54,
EVX2, ZNF667, HDHD5, OR10K2, OR10K1, PROSER2, COX6A1, ADAMTS19, ZNF235, GPN2, MCHR1, NDUFV3, HEXB, FBXO43, NSUN7, STK11IP, SLC30A9, U2SURP, GLRA2, DRC11, SPAG9, EDDM3A, GPR62, EML4, DEAF1,
GIMAP8, SLC4A1AP, AGTR2, SLC35B2, FBXO7, UGT2A1, PDPR, CD2AP, PDIA3, PAPOLG, FAM193A, SOX9, OSTN, TIMM8A, PALS2, TXLNA, SERINC5, NXF5, SNRNP25, MS4A6A, TRIM44, NCOA5, XPO1, EYA3, FADS6,
MRGBP, TRIM24, CDK4, CYCS, BTNL9, CHMP5, BAP1, BORCS8-MEF2B, ATP13A2, MIPEP, CREBBP, DCANP1, SACK1F, CHODL, MRPL20, SLC66A1LP, DNM2, TIGD6, ZFAND1, HAO1, DHDDS, KDSR, TMEM17, C22orf46P, PEBP4,
FANK1, MBD3, ATP5PO, GRIN2C, KIAA0753, ZNF513, SYT4, TBCA, CRYZL1, MYO1D, UNC5B, SDHAF2, PLEKHA3, OR6T1, OTUD5, AQP11, GADD45GIP1, TRIP12, LAMTOR2, ZIK1, TRPC5, SLC6A6, KCNH6, ANKS4B, KRR1,
WDR90, CTSZ, CATSPERB, MGAT5B, LZTS1, SMC1A, THAP12, RALB, UNC13C, DDOST, SULT1C2, STX2, TSKU, POLR1D, PC, THBS1, PREB, CNPY4, CORO2A, RAB12, EBAG9, AP3M2, PARD3, CT83, ADI1,
PPWD1, KRT8, NUDT19, LOC100507670, MAB21L3, MTRF1, MSRA, WDR64, EIF5A, ANKS6, IFI27, APOL5, DHRS7, BTNL2, CFAP36, CIAPIN1, PLD1, ITGA2, KIAA1755, SDF2L1, TERB1, SLC38A6, MBOAT2, HDAC6, TMEM131L,
IPO13, PCDHB7, SRRM3, CLEC2A, HSD17B2, MAN2C1, RBM3, SEC31B, ZNF322, PCGF1, FUT6, FUT5, FUT3, MAP3K11, GP2, ACRBP, SENP2, EIF3C, REXO4, HYKK, TST, NLRP13, TIGD3, SCN4A, FCMR,
SLC35F2, TMTC1, PIK3C2A, RAB11FIP3, SKA2, TNK1, NBL1, ETFBKMT, MTNAP1, TREM1, FAM9B, MRPS28, MYADM, ZC3H14, CELF3, RNF220, CNNM3, CRHBP, PIH1D1, LPCAT4, OSCP1, CTTNBP2NL, PROM2, PAXX, MRPS7,
NSUN6, SZRD1, RAB20, NEXN, IFITM5, GPR137C, CERKL, ACSS3, NHLH1, SRMS, EFNB1, P4HTM, SH2D5, SLC41A1, B3GNT9, ZNF296, CHRNB1, CLDN9, CLDN6, GLS2, SYNJ1, NDUFA5, RITA1, RHOXF2B, TIMM44,
DSCC1, GUF1, ZNF394, EIF3K, ITPRIPL2, NUP43, ARFGEF1, ELSPBP1, MRAS, UTP14C, LONP1, SELENON, CD300E, LACTB2, TMX4, DNA2, VIPAS39, EFL1, MTA3, GPX3, PCSK5, BTN2A2, PTGR1, AKNAD1, KATNB1,
HCRT, ATP8B4, ZNF70, LHX6, DCLK3, RNF175, ADIPOR2, RADX, DCAF4L2, LGMN, SYT17, HAP1, ACADS, LARP4B, NCKAP5L, PLOD2, GPAT3, TRIM4, LIG3, INCENP, DYNC2H1, ZDHHC14, RPP25L, SPCS2, ITGB6,
ALDH1B1, POLR3A, PARVA, COPA, TIPRL, SURF6, RPL13, MYNN, ZNHIT1, REPIN1, RGS17, RPS6KA3, WSCD1, CCNYL1, UPF3B, CHCHD2, GRWD1, SPDYC, SV2B, KIF2C, GGT6, ZNF324, PTGER3, C4orf36, SLN,
MAPK1, MYO3B, DIPK2A, KPLCE, COL20A1, EPS8L2, U2AF2, GLE1, RASL10A, PLXNA1, ROCK2, ADAM32, MARVELD2, EPAS1, PDCD1LG2, SERINC2, BAX, SERPINF2, MOSPD2, ZNF530, UQCRQ, CCDC158, NARS2, UQCC4, PLA2G4E,
C1QTNF9, C1QTNF9B, ACTMAP, ERG28, OXER1, TANC2, NEO1, RAB3B, RICTOR, MANSC1, P4HB, RPRML, MPL, CRYBG1, LYSMD4, MRS2, LOC101928239, TGFBR1, ERMAP, DUSP12, NARS1, COPB2, AFF3, DPYSL5, IL36R,
CCDC117, ZNF717, SUMF1, ANAPC16, LRRD1, OTOF, USP47, SYPL1, KEL, SLC11A2, RTP2, PIPOX, ZNF155, FADS2, KDM4E, L3HYPDH, HEATR6, TMEM39B, HEG1, CD101, B4GALT3, ANKRD13B, GPR137, AGO2, CAMSAP3,
CLEC18A, CLEC18C, ADAMTS6, PPP1R11, PABPN1L, ZFHX3, DEPDC4, KCNF1, NAV2, KANSL1L, HAL, MICALL2, LRRC46, NAP1L2, ALDH3A1, ATRX, POU6F1, RALY, HYPK, FRMPD2, ATXN2L, CBLL1, MGAM, USP9X, PRKAA2,
FDPS, KICS2, CCNO, RSPH14, RRM2B, SH3BP2, FBXO24, COX5A, EMX1, TMEM176A, APPL1, IKZF5, COL25A1, MIR224, MAPK13, MPPE1, TRUB1, CRIP1, SPATA31F1, RPH3AL, SLC26A2, CALCOCO2, NYNRIN, DCUN1D3, NYAP2,
NDUFS4, FLVCR2, CES5A, RPL26, KCNA6, NUDT17, VAPA, GCNT2, FXR2, ZC2HC1C, TRIM67, MYG1, KIF14, LRRC39, ZNF37A, FXYD5, PRPF3, MARS1, SLC9A3, TIMP1, PPARD, CHD5, POLA1, ZBTB3, ZSCAN12,
ALDH6A1, SEPHS2, HCCS, ZNF354B, AKAP8L, KRABD5, LARP4, DMTF1, TMTC2, TM9SF4, ZNF214, OR52E2, FXYD7, ARPIN-AP3S2, VAPB, TM4SF5, ALOX15, CRYBG3, PDZRN3, JAKMIP3, ZNF563, PLPPR4, CCDC140, SNHG28, PRR7,
ZDHHC15, RLIM, KIF12, IL18, ADD2, CLMB, SERINC4, TTLL12, LRP5, BUB1B, KMT5B, IL17RA, IPO5, HNF1A, TASP1, JOSD1, STKLD1, ITPR3, RTRAF, NSUN5, TIMD4, CFAP126, APPL2, AP1G2, RWDD2A,
UNC50, TMEM165, UTP18, DCAF11, DDX46, PRR25, EIF3CL, PTTG1IP, C22orf42, TRMU, DDIAS, ARMC3, GNPTG, RAB30, TMEM138, ABI1, VDAC2, UTP25, ZNF428, ZNF615, ARRDC4, PRRT3, ZNF570, PAM, UBR3,
GNG12, RBMS2, KLHL3, AP1S1, NELFA, TRPA1, FBXO33, LGALS2, NUDT10, NUDT11, NUDT3, KPNA7, ALKBH1, KANSL2, TCF25, DRD1, PSMA7, CYB561, ANKRD34C, MEI1, POLR2A, IYD, EFNA3, FRMD3, SIPA1L3,
ATXN7L1, RTP4, GPR3, MAP3K13, ABCG4, WAPL, SLC6A8, FCHSD1, ACAT1, ANLN, POLD1, FAM78B, ACCSL, TRIM68, GTPBP4, PATL1, C5AR1, TMPRSS3, HDDC3, TRAF6, DMAC2L, ANKRD39, NLRP4, TMEM266, ADGRF4,
CHPT1, TRIP4, DHDH, AKR1C3, PVRIG, INPP4B, NPR3, RHOH, SSH3, RETNLB, SSC5D, HIGD1B, RNASE11, RNASE12, KHDRBS3, CWF19L2, SALL1, FZR1, BBS4, HK2, PTCD2, SAMD9, HSPE1-MOB4, GRIK2, IP6K3,
DEDD2, PPP1R12C, WIPI1, SMIM24, TBC1D19, SAMD4A, CSRNP2, RAPGEF5, ILDR1, RGPD1, PDCD7, FIS1, OXSM, GJD3, GALNT7, KDELR3, CRYM, IP6K2, C7orf25, GABBR1, MRPL34, MFSD2A, SACK1G, PBLD, VPS28,
LIPT2, ID4, CHCHD6, WDR72, DDO, MTCH2, DOCK11, SARDH, NCCRP1, DSC1, C21orf140, HIF3A, GARIN5A, OR1S1, OR1S2, FYB2, NR2F1, TDRD9, TMEM26, S100Z, DRC12, MAGI1, UNC93A, GTF2F2, CCDC134,
ASXL3, SHISA6, FSTL5, CEP19, THEM6, RANBP2, RANBP10, TTLL3, ITGA11, PEX14, SLC26A6, ATP5PD, HOXA5, FLII, AK8, DARS2, SPRYD7, RELCH, OR2D3, FAM217A, ACOT6, NRCAM, ZNF837, UTRN, PRIMA1,
SRP19, MGC34800, MAGOHB, PLP2, REL, FCHSD2, CNOT9, ERGIC1, FFAR4, ITGA3, RFPL4AL1, RFPL4A, LSM6, C1orf94, B3GALT5, HBS1L, RPL26L1, PA2G4, ABCD3, DNER, PHF13, GTF2H3, MAGOH, LCN8, TVP23C,
TVP23B, KLHDC8A, ATP6V1A, CEP68, TMEM177, USF3, THNSL1, TRPM2, ZNF524, CDC20, CYSLTR2, PNRC1, PIK3IP1, HELLS, GNAO1, IGSF1, SSR1, CDC20B, C2CD3, TTF1, STX5, CIBAR1, GTF3C6, NQO1, GAL3ST4,
UBXN11, EFHD1, SNORD21, TTPAL, PROM1, TRIM38, NINL, ABCG1, MOCS3, ABRA, C1orf116, MSANTD4, SERGEF, PCYT1A, C12orf76, PLEKHM2, ABTB1, ATP6AP1, CPLANE1, CDAN1, SERTAD2, HDIP1, TBC1D4, ALG9, IRX6,
ST7, VAX1, LRRC28, NELL2, SGSM3, SLC6A13, PPM1K, DGCR8, NCAPG2, DNASE1, SLC22A23, C1QTNF6, AP2M1, SLX4, LINC01558, PSMD2, HDLBP, UROD, PDIA4, PINK1, LLGL2, CLUH, KCNJ3, SLC15A1, PCDHB6,
FEN1, ABCB9, KHNYN, CARMIL2, CHST8, DPP3, ARHGAP42, PRRC1, SLC44A3, HNRNPLL, LOC93432, FOXD3, FAT1, ZBED4, KCNH5, LRRC14B, SELENOT, CENPB, CCDC61, ASIP, GALNT1, SUSD5, ANKRD18A, CHRNB3, MEN1,
PPIL4, VAV3, SNX16, SNRPD3, MAST2, SOWAHB, ZRANB3, KCNMA1, RPS14, PPP1R10, CCT5, HIBADH, BRIX1, TPD52L3, TOMM40L, ETV3, TMEM255A, TRPM7, PNRC2, MCU, ZNF354A, ANKRD18B, PPID, NDST3, MED18,
SULT1E1, POM121, ZNF569, AOC1, DSG4, PFN2, ENKD1, SLC30A1, RPL23, UBQLN1, LINC00254, CACNA1D, LIMA1, TRAPPC3, FIG4, OOSP1, RAB27B, SERTAD4, OCLN, ITGB1, COL28A1, FGFR1OP2, GGH, HSF1, SLC39A2,
MTFR2, CDC42BPG, ATP5F1C, NKAIN1, CST9, HSD17B11, POLR2H, ZNF830, UTS2B, SPEM2, ZNF180, P2RX2, DST, EFCAB3, PLA2G5, RIC8B, STARD10, MTHFD1L, TM2D1, CLDN7, CHEK2, UFM1, XPNPEP3, SLC1A7, SLC16A2,
SLC66A1, TCP11L2, GPM6B, LRP5L, UBD, COL18A1, ARL6IP4, LINC01620, MSMO1, OR4C3, PARP16, ADGRF1, STRADA, NDUFAF1, PARP11, IRF7, NIPSNAP3B, HAT1, CMTR2, SYT9, XKRX, SPON2, PLD2, ABITRAM, SPINT1,
POP5, NIN, ZC3H7A, CHML, RGS9BP, ADARB2, MMACHC, SLC22A24, POLR1G, MIR1915HG, CMYA5, FCRL3, PLPPR5, ERLIN1

Low expression (198):
H1-1, CTF1, PSEN1, VASH1, SLC35F6, PUM3, ZNF143, KIF22, PIDD1, ADAMDEC1, KIN, GRB7, ZFP92, LOC101060817, ACSM5, FRMD4A, GM2A, MECP2, SCPEP1, ZC3H12A, ZSCAN18, CEP89, WWTR1, MCFD2, DOCK1,
BRWD3, APBB1, SLC25A37, FOXC1, RBP7, MEIS2, COL6A2, GAB3, ZNF184, SCNN1B, ARHGEF17, SLC13A3, FTL, SZT2, RNF144A, ELK3, ACIN1, GPR101, POSTN, ANXA5, SLC35H1, ZBTB20, GRAP, GPLD1, FCAR,
TRPV4, DIRAS1, ARID5A, FER, MMP11, FAM227A, WFS1, RBMS3, GDNF, ABTB2, B3GNT5, M6PR, NIM1K, MBNL1, CCDC88B, IL10, VKORC1, BMI1, RETSAT, TMEM38A, HOOK3, SMPD1, PRKACA, CCDC148, KLC3,
ARHGAP22, NFKBIL1, ARL14, BIK, TTC8, TSPAN33, BTG1, WDR77, CXCL12, ADORA3, DDX19A, HCK, SERPINF1, GPRASP2, ANKRD6, TYW1, ANXA6, TMED1, ARID3A, VAC14, PRTN3, OR5A2, GJA1, ATPAF1, TOP3A,
LHFPL4, PGRMC1, LIPK, MMP3, SUSD3, RBL2, STRIP2, MAFB, LOC102723702, CTXN2, OSBPL8, ALB, GASK1A, EMILIN2, RAI14, SLC23A3, APLNR, BTBD10, TMEM255B, URB2, GUSB, VRK1, HSPB8, RABEPK, LMNB2,
LOC148413, FOXN3, TNN, ACLY, ST3GAL2, PCYT1B, CYBC1, RTL10, SYNC, OAS2, LMAN1, ABHD4, PCDHB15, PTGDS, WEE1, SLC5A5, HLA-DPB1, ZNF783, ADPRH, PCOLCE, HCFC1, UXS1, RAB11A, RECQL, SRPK2,
ATF6, DNAJC19, BNIP5, FBXL13, ADGRA3, HCAR3, HCAR2, SAMHD1, PRSS27, ZNF396, CYTH1, GLRA1, PCDH10, CAB39L, SLC27A6, USP1, ARSB, VPS9D1, WT1, CDS2, GIMAP2, DIP2C, NAGK, SSX2IP, ACCS,
BNIP2, UCN, LOC100506302, MRGPRE, TREX2, RASA2, GALC, NRROS, MSN, SPTBN2, SLC47A1, FAM114A2, SLC25A17, PTS, PARS2, SH3BGRL, CBLC, NQO2, PRDX4, XKR9, VPREB3, OAT, FLACC1

Gene list: rectum
The terminal part of the intestine from the sigmoid flexure to the anus. (BRENDA Tissue and Enzyme Source Ontology, BTO_0001158)
